Curated Gene Ontology annotations of one organism
Evidence codes: EXP inferred from experiment; IDA direct assay

T=13 icosahedral viral capsid (cellular component, GO:0039621)
- P04509 (Intermediate capsid protein VP6): located in, IDA PMID:11285213

host cell plasma membrane (cellular component, GO:0020002)
- Q96802 (Outer capsid protein VP4): located in, EXP PMID:10708448

viral intermediate capsid (cellular component, GO:0039626)
- P04509: located in, IDA PMID:11285213

Organism: Bovine rotavirus strain RF
